Organism: Sus scrofa
Source: Gene Ontology annotations
Aspect: biological process
Evidence codes: IBA biological aspect of ancestor; IEA electronic annotation; ISS sequence or structural similarity

Genes annotated directly (3):
- ARHGAP5 (Rho GTPase activating protein 5): involved in, IBA
- ARHGAP35 (Rho GTPase activating protein 35): involved in, IBA
- LAMTOR5 (late endosomal/lysosomal adaptor, MAPK and MTOR activator 5): involved in, ISS; IEA

Genes annotated directly: involved in, IEA (4):
RPTOR, MTOR, MTPN, RAP1GAP2

Further genes annotated to more specific terms (55):
ABL1, AKT1S1, AQP1, AQP11, AQP12, AQP4, CAV3, CCDC51, CDH2, CDKL3, CLCN3, CLN3, CLNS1A, DEPTOR, DIP2B, DSCAM, EDN1, EFNA5, EPHA7, GNB3, GOLGA4, GPRC5B, ISLR, ISLR2, JUP,
LRRC8A, LRRC8E, MAP2, MAP3K13, MT3, NRP1, NTN1, P2RX7, PLXNA3, PLXNA4, POU4F2, PRR16, RHOA, RTN4, RTN4R, SCT, SEMA3A, SEMA3G, SEMA4D, SEMA7A, SIN3A, TRPV4, TWF2, ULK1, ULK2,
VEGFA, VIM, WNK1, WNK3, ZFYVE27

GO term: regulation of cell size
Any process that modulates the size of a cell.
Identifier: GO:0008361
Synonyms: cell size control
Parent terms: is a regulation of cellular component size
Child terms with annotated genes: cell volume homeostasis (17); negative regulation of cell size (4); positive regulation of cell size (2); regulation of extent of cell growth (32)
